protein binding (part 8 of 11)
Saccharomyces cerevisiae S288C, Gene Ontology annotations

Binding to a protein.

Identifier: GO:0005515
Synonyms: protein amino acid binding
Parent terms: is a binding
Child terms with annotated genes: SNARE binding (37); G-protein alpha-subunit binding (3); signaling receptor binding (3); calmodulin binding (14); profilin binding (2); cytoskeletal protein binding (114); transcription factor binding (73); enzyme binding (183); protein domain specific binding (19); clathrin binding (15); cyclin binding (6); heat shock protein binding (25); translation initiation factor binding (28); G-protein beta-subunit binding (4); G-protein gamma-subunit binding (1); ubiquitin-like protein binding (54); GTPase activating protein binding (2); histone binding (41); identical protein binding (197); ATP-dependent protein binding (1); phosphatidylinositol 3-kinase binding (1); transmembrane transporter binding (1); dynein light chain binding (1); dynein heavy chain binding (1); dynein intermediate chain binding (2); protein dimerization activity (75); calcium-dependent protein binding (1); cell adhesion molecule binding (4); protein kinase A binding (1); protein-folding chaperone binding (33); phosphoprotein binding (13); misfolded protein binding (12); dynein light intermediate chain binding (1); importin-alpha family protein binding (2); translation elongation factor binding (10); proline-rich region binding (1); scaffold protein binding (3); cullin family protein binding (4); modification-dependent protein binding (16); cargo receptor ligand activity (1); splicing factor binding (2)
Aspect: molecular function
Evidence codes: IDA direct assay; IPI physical interaction

Genes annotated directly, continued:
- ERG24: enables, IPI with ERG2 PMID:16300994; IPI with ERG26 PMID:16300994; IPI with ERG2 PMID:37968396; IPI with ERG26 PMID:37968396
- SKY1: enables, IPI with TOR1 PMID:20489023
- HPR1: enables, IPI with MEX67 PMID:17056718
- COG5: enables, IPI with COG3 PMID:15932880; IPI with COG1 PMID:15932880; IPI with COG7 PMID:15932880; IPI with COG2 PMID:15932880; 16 more
- HXK2: enables, IPI with HXK1 PMID:31454312; IPI with HXK1 PMID:37968396
- YPL108W: enables, IPI with DUS4 PMID:18719252; IPI with DUS4 PMID:37968396
- SOL1: enables, IPI with GLC7 PMID:14660704; IPI with GLC7 PMID:16429126; IPI with GLC7 PMID:16537909; IPI with ADE17 PMID:18467557; 1 more
- CKA2: enables, IPI with CKA1 PMID:10688190; IPI with CKB2 PMID:10688190; IPI with CKB1 PMID:10688190; IPI with CKA1 PMID:11805837; 21 more
- RAF1: enables, IPI with SGD:S000029675 (has input SGD:S000029675) PMID:28472368; IPI with SGD:S000029676 (has input SGD:S000029676) PMID:28472368
- PIN4: enables, IPI with RAD53 PMID:15024067
- CLP1: enables, IPI with PCF11 PMID:10688190; IPI with PCF11 PMID:11283351; IPI with PCF11 PMID:11344258; IPI with PCF11 PMID:14690591; 4 more
- VID28: enables, IPI with VID30 PMID:16429126; IPI with VID30 PMID:16872538; IPI with VID24 PMID:22645139; IPI with VID30 PMID:22645139; 2 more
- STT4: enables, IPI with YPP1 PMID:14690591; IPI with YPP1 PMID:20489023; IPI with EFR3 PMID:20489023; IPI with YPP1 PMID:37968396; 1 more
- MOB1: enables, IPI with DBF2 PMID:11805837; IPI with DBF20 PMID:11805837; IPI with DBF20 PMID:16429126; IPI with DBF2 PMID:20489023; 6 more
- YIP5: enables, IPI with YIP4 PMID:10688190; IPI with YIP4 PMID:11943201; IPI with RSP5 PMID:16606443
- SRB2: enables, IPI with SRB5 PMID:15477388; IPI with MED8 PMID:15477388; IPI with SRB5 PMID:16429126; IPI with SRB5 PMID:16964259; 4 more
- RAD10: enables, IPI with RAD1 PMID:11805837; IPI with RAD1 PMID:17636031; IPI with RAD1 PMID:18719252; IPI with RAD1 PMID:23299942; 2 more
- CDC42: enables, IPI with RDI1 PMID:10688190; IPI with CDC24 PMID:11113154; IPI with BEM1 PMID:11113154; IPI with STE20 PMID:11940652; 13 more
- YVH1: enables, IPI with LSG1 PMID:18467557; IPI with TIF6 PMID:18467557; IPI with LSG1 PMID:20489023; IPI with LSG1 PMID:37968396; 1 more
- MTR4: enables, IPI with PAP2 PMID:11805837; IPI with TRF5 PMID:15828860; IPI with PAP2 PMID:15828860; IPI with RRP6 PMID:15828860; 18 more
- TRS31: enables, IPI with BET3 (occurs in TRAPP complex) PMID:10688190; IPI with TRS20 PMID:10688190; IPI with TRS20 PMID:11283351; IPI with BET3 (occurs in TRAPP complex) PMID:11805826; 8 more
- NUP42: enables, IPI with GLE1 (occurs in nuclear pore) PMID:10684247; IPI with NUP57 PMID:17418788; IPI with NUP100 PMID:17418788; IPI with NUP116 PMID:17418788; 4 more
- MSN5: enables, IPI with SWI6 (has input SWI6) PMID:12697814; IPI with PHO4 PMID:9853758
- RTG1: enables, IPI with RTG3 PMID:10848632; IPI with RTG3 PMID:16429126; IPI with RTG3 PMID:20489023; IPI with RTG3 PMID:37968396
- BOI1: enables, IPI with ZDS2 PMID:10688190; IPI with YER158C PMID:11743162; IPI with YJR056C PMID:11743162; IPI with ZDS2 PMID:11743162; 15 more
- ESS1: enables, IPI with BCY1 PMID:11805837; IPI with SSA2 PMID:16429126; IPI with BCY1 PMID:16606443; IPI with SSA2 PMID:16606443
- GSP2: enables, IPI with MOG1 PMID:10688190; IPI with MOG1 PMID:16429126; IPI with MOG1 PMID:37968396
- OYE3: enables, IPI with OYE2 PMID:16429126; IPI with OYE2 PMID:37968396
- CIN1 (Cin1p): enables, IPI with PAC2 PMID:37968396
- ASN1: enables, IPI with ASN2 PMID:16429126; IPI with ASN2 PMID:37968396
- LIN1: enables, IPI with WSS1 (has input WSS1) PMID:12402242; IPI with PRP8 (has input PRP8) PMID:12402242; IPI with IRR1 (has input IRR1) PMID:12402242; IPI with SLX5 (has input SLX5) PMID:12402242; 3 more
- RPN3: enables, IPI with RPN7 PMID:11742986; IPI with RPN7 PMID:16429126; IPI with RPN5 PMID:16429126; IPI with SEM1 PMID:16869714; 6 more
- UBC6: enables, IPI with RSP5 PMID:16606443
- HTB1: enables, IPI with STH1 PMID:12697820; IPI with STH1 PMID:21179020; IPI with STH1 PMID:37968396
- RPA135: enables, IPI with RPA190 PMID:11805837; IPI with RPA190 PMID:16429126; IPI with RPB5 PMID:16429126; IPI with RPB10 PMID:17892321; 5 more
- IME1: enables, IPI with RIM11 PMID:10545448; IPI with UME6 PMID:10545448; IPI with RIM11 PMID:10688190; IPI with UME6 PMID:15282298; 2 more
- RSC58: enables, IPI with STH1 (occurs in RSC-type complex) PMID:12697820; IPI with RSC6 (occurs in RSC-type complex) PMID:14729968; IPI with STH1 (occurs in RSC-type complex) PMID:14729968; IPI with RSC6 (occurs in RSC-type complex) PMID:16429126; 5 more
- RUB1 (NEDD8 family protein RUB1): enables, IPI with DCN1 PMID:15988528
- RRP14: enables, IPI with SPB1 PMID:25877921; IPI with EBP2 PMID:25877921; IPI with NOP4 PMID:25877921; IPI with FPR3 PMID:25877921; 10 more
- YML119W: enables, IPI with YLL032C PMID:10688190; IPI with YLL032C PMID:16429126; IPI with YLL032C PMID:37968396
- VPS5: enables, IPI with VPS17 PMID:10688190; IPI with VPS17 PMID:14690591; IPI with VPS17 PMID:15263065; IPI with VPS35 PMID:15263065; 8 more
- TSA2: enables, IPI with TSA1 PMID:18719252; IPI with TSA1 PMID:37968396
- TOA2: enables, IPI with TOA1 PMID:16429126; IPI with TOA1 PMID:18719252; IPI with SPT15 PMID:23267104; IPI with TOA1 PMID:37968396
- NNK1: enables, IPI with URE2 PMID:18467557; IPI with URE2 PMID:20489023; IPI with HRR25 PMID:20489023; IPI with GDH2 PMID:20489023; 2 more
- KRR1: enables, IPI with NOP1 (occurs in ribonucleoprotein complex; occurs in nucleolus) PMID:11027267; IPI with KRI1 PMID:11027267; IPI with NOP1 (occurs in ribonucleoprotein complex; occurs in nucleolus) PMID:12150911; IPI with ENP1 (occurs in ribonucleoprotein complex) PMID:12150911; 26 more
- SPT8: enables, IPI with NGG1 PMID:12186975; IPI with HFI1 PMID:12186975; IPI with NGG1 PMID:12446794; IPI with SPT7 PMID:12446794; 15 more
- VPS34: enables, IPI with GPA1 (occurs in endosome) PMID:16839886; IPI with VPS15 PMID:20489023; IPI with VPS15 PMID:24165940; IPI with ATG38 PMID:24165940; 1 more
- RFA1: enables, IPI with RFA3 PMID:11283351; IPI with RFA2 PMID:16429126; IPI with RFA3 PMID:16429126; IPI with DNA2 PMID:16429126; 12 more
- SEN54: enables, IPI with SEN2 PMID:16429126; IPI with SEN2 PMID:37968396; IPI with SEN2 PMID:9200603
- AHP1: enables, IPI with PXA2 PMID:23831759
- SER3: enables, IPI with SER33 PMID:10688190; IPI with UniProtKB:Q7TNK0 PMID:16120614; IPI with SER33 PMID:16429126; IPI with SER33 PMID:18719252; 2 more
- VAB2: enables, IPI with VAC8 PMID:10888680; IPI with SNN1 PMID:11283351; IPI with VAC8 PMID:23547030; IPI with SNN1 PMID:23547030
- GAG1: enables, IPI with CKA2 PMID:16429126; IPI with CKA2 PMID:37968396
- CNE1: enables, IPI with EPS1 (has input EPS1) PMID:16002399; IPI with MPD1 (has input MPD1) PMID:16002399
- RPT5: enables, IPI with RPT3 PMID:10688190; IPI with RPT3 PMID:11595789; IPI with RPT3 PMID:11742986; IPI with RPT4 PMID:11742986; 40 more
- SNC2: enables, IPI with SSO1 PMID:17090679; IPI with SSO1 PMID:18552827
- SFT1: enables, IPI with SED5 PMID:11959998; IPI with SED5 PMID:9427746
- HUA1: enables, IPI with YSC84 PMID:10688190; IPI with YSC84 PMID:11743162; IPI with LSB3 PMID:11743162; IPI with LSB3 PMID:14737190; 3 more
- SUI3: enables, IPI with GCD1 PMID:16429126; IPI with GCN3 PMID:16429126; IPI with GCD11 PMID:16429126; IPI with GCD11 PMID:20485439; 7 more
- CDC10: enables, IPI with CDC3 PMID:11805826; IPI with CDC3 PMID:11805837; IPI with CDC3 PMID:16429126; IPI with BUD4 PMID:16429126; 7 more
- LSC1: enables, IPI with LSC2 PMID:16429126; IPI with LSC2 PMID:37968396
- SNT2 (DNA-binding E3 ubiquitin-protein ligase SNT2): enables, IPI with ECM5 PMID:16429126; IPI with ECM5 PMID:23878396; IPI with ECM5 PMID:37968396
- RET3: enables, IPI with SEC26 PMID:16429126; IPI with SEC27 PMID:16429126; IPI with RET2 PMID:16429126; IPI with SEC26 PMID:18467557; 5 more
- DPH2: enables, IPI with DPH1 PMID:16429126; IPI with UniProtKB:P32324 PMID:18467557; IPI with DPH1 PMID:18719252; IPI with DPH1 PMID:31463593; 2 more
- IWR1 (Iwr1p): enables, IPI with RPO21 (has input RPO21) PMID:21504834; IPI with RPB2 (has input RPB2) PMID:21504834
- ARF1: enables, IPI with ARF2 PMID:11805837; IPI with RUD3 (occurs in membrane) PMID:15504911; IPI with BCH2 PMID:16498409; IPI with CHS6 PMID:16498409; 14 more
- GRC3: enables, IPI with LAS1 PMID:25877921; IPI with LAS1 PMID:37968396
- STV1: enables, IPI with VMA6 PMID:16429126; IPI with VMA6 PMID:28183979; IPI with VMA6 PMID:37968396
- CYK3: enables, IPI with HOF1 PMID:18719252; IPI with SHO1 PMID:19841731; IPI with HOF1 PMID:19841731; IPI with SHO1 PMID:22623719; 1 more
- ADH1: enables, IPI with PXA2 PMID:23831759; IPI with YCF1 PMID:23831759
- CDC5: enables, IPI with SWE1 PMID:11438652; IPI with FKH2 PMID:17122856; IPI with SWE1 PMID:18719252; IPI with CDC14 PMID:18927509; 5 more
- RAM1: enables, IPI with RAM2 PMID:10688190; IPI with RAM2 PMID:16429126; IPI with RAM2 PMID:18719252; IPI with RAM2 PMID:37968396
- MPS3: enables, IPI with EST1 PMID:10688190; IPI with HTZ1 PMID:10688190; IPI with CDC31 PMID:12486115; IPI with JEM1 PMID:12493774; 11 more
- NUP120: enables, IPI with NUP84 PMID:11805837; IPI with NUP145 PMID:16429126; IPI with NUP84 PMID:16429126; IPI with NUP84 PMID:18046452; 21 more
- MAK31 (Mak31p): enables, IPI with MAK3 PMID:16429126; IPI with MAK3 PMID:37968396
- TAF9: enables, IPI with TAF6 PMID:10688190; IPI with TAF6 PMID:11473260; IPI with TAF4 PMID:12582245; IPI with TAF4 PMID:16429126; 5 more
- MCM3: enables, IPI with MCM5 PMID:12480933; IPI with MCM7 PMID:12480933; IPI with CSM1 PMID:15023545; IPI with MCM5 PMID:16429126; 11 more
- PUT2 (1-pyrroline-5-carboxylate dehydrogenase): enables, IPI with SSA2 PMID:16429126; IPI with SSA2 PMID:37968396
- TOM22 (Tom22p): enables, IPI with TOM40 (occurs in mitochondrion; occurs in mitochondrial outer membrane translocase complex) PMID:11276259; IPI with TIM21 PMID:15797382; IPI with TOM40 (occurs in mitochondrion; occurs in mitochondrial outer membrane translocase complex) PMID:16093310; IPI with TOM40 (occurs in mitochondrion; occurs in mitochondrial outer membrane translocase complex) PMID:17635912; 10 more
- ISU1: enables, IPI with NFS1 (occurs in mitochondrion) PMID:11805837; IPI with JAC1 PMID:12756240; IPI with SSQ1 (occurs in mitochondrion) PMID:12756240; IPI with NFS1 (occurs in mitochondrion) PMID:12947415; 6 more
- ATG40: enables, IPI with ATG8 PMID:26040717
- ZEO1: enables, IPI with MID2 PMID:12949174
- GLT1: enables, IPI with YLR257W PMID:16429126; IPI with YLR257W PMID:37968396
- DYN2: enables, IPI with PAC11 PMID:11805837; IPI with PAC11 PMID:18719252; IPI with DYN1 PMID:23761070; IPI with PAC11 PMID:23761070; 1 more
- IPI3: enables, IPI with RIX1 PMID:11805837; IPI with RIX1 PMID:14690591; IPI with RIX1 PMID:15528184; IPI with RIX1 PMID:16429126; 2 more
- PTP1: enables, IPI with RSP5 PMID:16606443
- MRD1: enables, IPI with UTP22 PMID:16429126; IPI with UTP22 PMID:23193268
- RPB2: enables, IPI with TFG2 PMID:12242279; IPI with RPO21 PMID:16429126; IPI with RPB3 PMID:16429126; IPI with RPB5 PMID:16429126; 40 more
- ZUO1: enables, IPI with SSZ1 PMID:11274393; IPI with SSZ1 PMID:16429126; IPI with SSZ1 PMID:23202586; IPI with SSZ1 PMID:37968396
- LIF1: enables, IPI with NEJ1 PMID:11711435; IPI with DNL4 PMID:11711435; IPI with DNL4 PMID:11805837; IPI with SPP382 PMID:17389648; 2 more
- TCB2: enables, IPI with TCB1 PMID:15141306; IPI with TCB1 PMID:37968396
- ROK1: enables, IPI with OSH3 PMID:12054531; IPI with UTP22 PMID:16429126; IPI with UTP22 PMID:29054886; IPI with UTP22 PMID:37968396
- BCH2: enables, IPI with SHO1 PMID:14737190; IPI with CHS5 PMID:16429126; IPI with ARF1 PMID:16498409; IPI with BCH1 PMID:16498409; 7 more
- DFG5 (putative mannan endo-1,6-alpha-mannosidase): enables, IPI with ORM2 PMID:18467557; IPI with ORM2 PMID:28183979
- RAD52: enables, IPI with RAD59 PMID:11805837; IPI with RAD51 PMID:16429126; IPI with RFA2 PMID:16429126; IPI with SMT3 PMID:21743457; 7 more
- UBR1: enables, IPI with RPN2 PMID:10688918; IPI with RPT1 PMID:10688918; IPI with RPT6 PMID:10688918; IPI with MGT1 PMID:11805837; 7 more
- UBR2: enables, IPI with RAD6 PMID:15504724; IPI with RPN4 PMID:15504724; IPI with RAD6 PMID:18070918; IPI with MUB1 PMID:18070918; 4 more
- MET5: enables, IPI with MET10 PMID:16429126; IPI with MET10 PMID:37968396
- YOL075C: enables, IPI with PDR5 PMID:23831759; IPI with BXI1 PMID:23831759
- CNN1: enables, IPI with NUF2 PMID:23334295
- ISW2: enables, IPI with ITC1 PMID:16429126; IPI with ITC1 PMID:37968396
- SCL1: enables, IPI with UMP1 PMID:10688190; IPI with PRE10 PMID:11081519; IPI with PRE8 PMID:11081519; IPI with PRE2 PMID:11081519; 27 more
- GCN20: enables, IPI with GCN1 PMID:11101534; IPI with GCN1 PMID:15722345; IPI with GCN1 PMID:16429126; IPI with GCN1 PMID:37968396; 1 more
- YBP1: enables, IPI with YAP1 PMID:11283351; IPI with YAP1 PMID:16429126; IPI with YAP1 PMID:18467557
- DBF20: enables, IPI with MOB1 PMID:11805837; IPI with MOB1 PMID:16429126; IPI with MOB1 PMID:20489023; IPI with MOB1 PMID:37968396; 1 more
- UPS1: enables, IPI with MDM35 PMID:20622808; IPI with MDM35 PMID:20657548
- PTC3: enables, IPI with PAA1 PMID:11283351; IPI with TDA10 PMID:11805837; IPI with PAA1 PMID:11805837; IPI with PAA1 PMID:16429126; 5 more
- YJL070C: enables, IPI with AMD1 PMID:16429126; IPI with AMD1 PMID:18719252; IPI with AMD1 PMID:37968396
- UTP13: enables, IPI with DIP2 PMID:11805837; IPI with UTP6 (occurs in ribonucleoprotein complex) PMID:12150911; IPI with UTP6 (occurs in ribonucleoprotein complex) PMID:16429126; IPI with DIP2 PMID:18725399; 6 more
- TRS130: enables, IPI with GYP6 PMID:11805837; IPI with TRS20 PMID:16429126; IPI with TCA17 PMID:18719252; IPI with TRS65 PMID:20375281; 7 more
- VPS16: enables, IPI with PEP5 (occurs in fungal-type vacuole; occurs in HOPS complex) PMID:10944212; IPI with VPS33 (occurs in fungal-type vacuole; occurs in HOPS complex) PMID:10944212; IPI with PEP5 (occurs in fungal-type vacuole; occurs in HOPS complex) PMID:16429126; IPI with VPS33 (occurs in fungal-type vacuole; occurs in HOPS complex) PMID:16429126; 3 more
- PIN3: enables, IPI with YIL108W PMID:11743162; IPI with APP1 PMID:11743162; IPI with LAS17 PMID:11743162; IPI with YIL108W PMID:19841731; 5 more
- SWR1: enables, IPI with SWC4 PMID:14645854; IPI with HTZ1 PMID:14645854; IPI with SWC4 PMID:14690591; IPI with BDF1 PMID:14690608; 11 more
- NUP49: enables, IPI with NUP57 PMID:10688190; IPI with NSP1 PMID:16429126; IPI with NIC96 PMID:16429126; IPI with NUP57 PMID:16429126; 11 more
- HCR1: enables, IPI with RLI1 PMID:11283351; IPI with RLI1 PMID:20062004; IPI with RLI1 PMID:37968396
- MAK5 (ATP-dependent RNA helicase): enables, IPI with NOP4 PMID:16429126; IPI with RLP7 PMID:16429126; IPI with HAS1 PMID:16429126; IPI with NOP12 PMID:16429126; 9 more
- CDC7: enables, IPI with DBF4 PMID:10049915; IPI with DBF4 PMID:19013276; IPI with CDC5 PMID:19013276; IPI with LRS4 PMID:19013276; 3 more
- SLD2: enables, IPI with DPB11 (occurs in replication fork) PMID:10097122; IPI with DPB11 (occurs in replication fork) PMID:11807498; IPI with DPB11 (occurs in replication fork) PMID:16619031; IPI with DPB11 (occurs in replication fork) PMID:17167417
- IDP1: enables, IPI with KAR2 PMID:16429126
- LSC2: enables, IPI with LSC1 PMID:16429126; IPI with LSC1 PMID:37968396
- SHY1: enables, IPI with COA1 PMID:17882259; IPI with COA1 PMID:17882260
- BOL2: enables, IPI with GRX3 PMID:11805837; IPI with GRX3 PMID:27951647; IPI with GRX3 PMID:37968396
- UBI4: enables, IPI with TDH2 PMID:15699485; IPI with RAD23 PMID:17082762; IPI with DDI1 PMID:17082762; IPI with DSK2 PMID:17082762; 5 more
- DBF4 (protein serine/threonine kinase activating protein DBF4): enables, IPI with CDC7 PMID:10049915; IPI with CDC7 PMID:19013276; IPI with CDC7 PMID:20489023; IPI with CDC7 PMID:37968396; 1 more
- ATG13: enables, IPI with ATG1 PMID:10688190; IPI with VAC8 PMID:10837477; IPI with VAC8 PMID:10888680; IPI with ATG1 PMID:16429126; 9 more
- MLS1: enables, IPI with PRP40 PMID:16606443; IPI with RSP5 PMID:16606443
- YNG2: enables, IPI with EPL1 (occurs in NuA4 histone acetyltransferase complex; occurs in histone acetyltransferase complex) PMID:12672825; IPI with EPL1 (occurs in NuA4 histone acetyltransferase complex; occurs in histone acetyltransferase complex) PMID:15353583; IPI with EPL1 (occurs in NuA4 histone acetyltransferase complex; occurs in histone acetyltransferase complex) PMID:18719252; IPI with EPL1 (occurs in NuA4 histone acetyltransferase complex; occurs in histone acetyltransferase complex) PMID:21984211; 2 more
- DAD2: enables, IPI with ASK1 (occurs in DASH complex) PMID:10688190; IPI with ASK1 (occurs in DASH complex) PMID:15640796; IPI with ASK1 (occurs in DASH complex) PMID:18719252; IPI with ASK1 (occurs in DASH complex) PMID:37968396
- SEC21: enables, IPI with GEA1 PMID:19039328
- SAP155: enables, IPI with SIT4 PMID:11805837; IPI with TIP41 PMID:11805837; IPI with SIT4 PMID:16429126; IPI with SIT4 PMID:18467557; 5 more
- TSA1: enables, IPI with TSA2 PMID:18719252; IPI with TSA2 PMID:37968396
- PAN3: enables, IPI with PAN2 PMID:16429126; IPI with PAB1 PMID:17595167; IPI with PAN2 PMID:18719252; IPI with PAN2 PMID:24872509; 5 more
- REV7: enables, IPI with REV3 PMID:16169844; IPI with MEC3 (occurs in zeta DNA polymerase complex) PMID:16169844; IPI with DDC1 (occurs in zeta DNA polymerase complex) PMID:16169844; IPI with REV1 PMID:18242152; 1 more
- STO1: enables, IPI with CBC2 PMID:11805826; IPI with CBC2 PMID:16429126; IPI with CBC2 PMID:16729021; IPI with CBC2 PMID:18467557; 2 more
- TCB1: enables, IPI with TCB2 PMID:15141306; IPI with TCB2 PMID:37968396
- LAS1: enables, IPI with GRC3 PMID:25877921; IPI with GRC3 PMID:37968396
- ASN2: enables, IPI with ASN1 PMID:16429126; IPI with ASN1 PMID:37968396
- HRD3: enables, IPI with HRD1 PMID:16429126; IPI with PRC1 PMID:16619026; IPI with CDC48 PMID:16619026; IPI with DER1 PMID:16619026; 20 more
- PTC2: enables, IPI with PAA1 PMID:10688190; IPI with PAA1 PMID:16429126; IPI with PAA1 PMID:17892321; IPI with PAA1 PMID:20489023; 1 more
- SEA4: enables, IPI with HSC82 PMID:15766533; IPI with HSC82 PMID:25073740; IPI with SEH1 PMID:25073740; IPI with SEH1 PMID:37968396
- RAD3: enables, IPI with MET18 PMID:22678362
- CLB5: enables, IPI with CDC28 PMID:10688190; IPI with CDC28 PMID:20489023; IPI with CDC28 PMID:37968396; IPI with CDC28 PMID:8253070
- HOF1: enables, IPI with VRP1 PMID:11260524; IPI with VRP1 PMID:11743162; IPI with SAP1 PMID:11743162; IPI with SHO1 PMID:11743162; 19 more
- AAR2: enables, IPI with PRP8 PMID:16429126; IPI with SNU114 PMID:16429126; IPI with PRP8 PMID:17934474; IPI with SNU114 PMID:17934474; 4 more
- MET28 (Met28p): enables, IPI with MET4 PMID:11087867; IPI with MET4 PMID:23661758; IPI with MET4 PMID:8665859; IPI with MET4 PMID:9799240
- SUA7: enables, IPI with RPB5 PMID:18467557; IPI with RPB5 PMID:19820686; IPI with RPB5 PMID:23151482; IPI with SSU72 PMID:29158257
- CSM1: enables, IPI with LRS4 PMID:10688190; IPI with LRS4 PMID:11283351; IPI with MAM1 PMID:12689592; IPI with LRS4 PMID:12689592; 15 more
- CUE4: enables, IPI with ILM1 PMID:18467557; IPI with ILM1 PMID:28183979; IPI with ILM1 PMID:37968396
- HIT1: enables, IPI with RSA1 PMID:25170085; IPI with RSA1 PMID:37968396
- SPC110: enables, IPI with CMD1 PMID:11805837; IPI with CMD1 PMID:15872084; IPI with MLP2 PMID:16027220; IPI with CMD1 PMID:23267104
- SLX1: enables, IPI with SLX4 PMID:10688190; IPI with SLX4 PMID:11139495; IPI with SLX4 PMID:11283351; IPI with SLX4 PMID:17636031
- POL2: enables, IPI with DPB2 (occurs in epsilon DNA polymerase complex) PMID:12571237; IPI with DPB2 (occurs in epsilon DNA polymerase complex) PMID:16369485; IPI with DPB2 (occurs in epsilon DNA polymerase complex) PMID:16429126; IPI with DPB2 (occurs in epsilon DNA polymerase complex) PMID:23178807; 1 more
- CAF40: enables, IPI with NST1 PMID:10688190; IPI with CDC36 PMID:11733989; IPI with NOT3 PMID:11733989; IPI with CDC39 PMID:11733989; 25 more
- POB3: enables, IPI with SPT16 PMID:12242279; IPI with SPT16 PMID:16429126; IPI with RFA1 PMID:16678108; IPI with SPT16 PMID:21179020; 5 more
- RRP17: enables, IPI with GLC7 PMID:10688190; IPI with GLC7 PMID:11805837; IPI with GLC7 PMID:37968396
- FYV10: enables, IPI with RMD5 PMID:22044534; IPI with RMD5 PMID:37968396
- VAC17: enables, IPI with MYO2 PMID:12594460; IPI with VAC8 PMID:12594460; IPI with MYO2 PMID:12642614; IPI with ATG18 PMID:17699591; 1 more
- NAS6: enables, IPI with RPT3 PMID:10688190; IPI with RPT3 PMID:11283351; IPI with RPT3 PMID:11805837; IPI with RPN14 PMID:11805837; 12 more
- PEX2: enables, IPI with PEX14 (occurs in peroxisome) PMID:12667447; IPI with PEX13 (occurs in peroxisome) PMID:12667447; IPI with PEX10 (occurs in peroxisome) PMID:12667447; IPI with PEX14 (occurs in peroxisome) PMID:22500805; 6 more
- PRP4: enables, IPI with LSM8 PMID:10900456; IPI with LSM7 PMID:10900456; IPI with PRP3 PMID:11283351; IPI with LSM8 PMID:16429126; 7 more
- MTW1: enables, IPI with NNF1 PMID:14565975; IPI with NNF1 PMID:16429126; IPI with NNF1 PMID:18719252; IPI with NNF1 PMID:20723757; 1 more
- RPT3: enables, IPI with RPT5 PMID:10688190; IPI with NAS6 PMID:10688190; IPI with RPT4 PMID:10688190; IPI with NAS6 PMID:11283351; 43 more
- YOS9: enables, IPI with HRD1 PMID:16429126; IPI with PRC1 PMID:16873065; IPI with KAR2 PMID:16873065; IPI with UBX2 PMID:16873065; 9 more
- CDC55: enables, IPI with MYO5 PMID:11805826; IPI with MYO5 PMID:16429126; IPI with ESP1 PMID:16713564; IPI with ESP1 PMID:18762578; 1 more
- TEX1: enables, IPI with THO2 PMID:11979277; IPI with THO2 PMID:16429126; IPI with THO2 PMID:37968396
- RCN1: enables, IPI with CDC4 PMID:17954914; IPI with CDC4 PMID:18787112
- SAM35 (SAM complex subunit SAM35): enables, IPI with MDM10 PMID:15205677; IPI with SAM37 PMID:15205677; IPI with SAM50 (occurs in mitochondrion) PMID:15205677; IPI with MDM10 PMID:17410204; 10 more
- TOM70: enables, IPI with UniProtKB:Q07812 PMID:22198199
- STE18 (Ste18p): enables, IPI with STE4 PMID:10087263; IPI with STE4 PMID:10688190; IPI with PLP1 PMID:10749875; IPI with PLP2 PMID:10749875; 3 more
- SNX41: enables, IPI with SNX4 PMID:11283351; IPI with SNX4 PMID:15263065; IPI with SNX4 PMID:16429126; IPI with SNX4 PMID:37968396
- CCL1 (TFIIH complex kinase subunit CCL1): enables, IPI with KIN28 PMID:11805826; IPI with KIN28 PMID:16429126; IPI with KIN28 PMID:20489023; IPI with KIN28 PMID:26340423; 3 more
- PIH1: enables, IPI with TAH1 PMID:11283351; IPI with RRP43 PMID:15670595; IPI with PRM4 PMID:15670595; IPI with HSP82 PMID:15766533; 23 more
- HRD1: enables, IPI with CDC48 PMID:16179952; IPI with UBX2 PMID:16179952; IPI with UBX2 PMID:16179953; IPI with HRD3 PMID:16429126; 26 more
- BEM1: enables, IPI with CDC24 PMID:10688190; IPI with BOI2 PMID:10688190; IPI with CAF130 PMID:10688190; IPI with CDC24 PMID:11113154; 31 more
- DHH1: enables, IPI with LSM2 PMID:10688190; IPI with EDC3 PMID:10688190; IPI with DCP1 PMID:10688190; IPI with PAT1 (occurs in P-body) PMID:11283351; 39 more
- IST2: enables, IPI with BTN2 PMID:15701790
- TDH2: enables, IPI with UBI4 PMID:15699485
- PCK1: enables, IPI with PRP40 PMID:16606443; IPI with RSP5 PMID:16606443
- DBP9: enables, IPI with MAK16 PMID:25877921; IPI with EBP2 PMID:25877921; IPI with MAK16 PMID:37968396; IPI with EBP2 PMID:37968396
- MDV1 (Mdv1p): enables, IPI with FIS1 PMID:17998537; IPI with FIS1 PMID:18719252
- CAB4: enables, IPI with CAB3 PMID:23789928; IPI with CAB2 PMID:23789928; IPI with CAB5 PMID:23789928
- BRO1: enables, IPI with DOA4 PMID:15326198; IPI with DOA4 PMID:17446860; IPI with SNF7 (occurs in cytoplasm) PMID:17446860; IPI with RFU1 PMID:19410548; 3 more
- RPD3: enables, IPI with CYC8 PMID:11069890; IPI with TUP1 PMID:11069890; IPI with CYC8 PMID:14525981; IPI with TUP1 PMID:14525981; 15 more
- STI1: enables, IPI with UniProtKB:O95433 PMID:12604615; IPI with HSP82 PMID:12604615; IPI with HSP82 PMID:15766533; IPI with HSC82 PMID:15766533; 10 more
- TRM9: enables, IPI with TRM112 PMID:16429126; IPI with TRM112 PMID:20400505; IPI with TRM112 PMID:37968396
- NCB2: enables, IPI with BUR6 PMID:11283351; IPI with BUR6 PMID:18467557; IPI with BUR6 PMID:18719252; IPI with BUR6 PMID:37968396; 1 more
- SWC4: enables, IPI with SWR1 PMID:14645854; IPI with SWR1 PMID:14690591; IPI with EAF1 PMID:14690591; IPI with RVB2 PMID:14690591; 11 more
- SGF73: enables, IPI with SPT20 PMID:16429126; IPI with SPT20 PMID:20634802; IPI with SPT20 PMID:21734642; IPI with SPT20 PMID:25441028; 1 more
- NET1: enables, IPI with CDC14 PMID:11274204; IPI with CDC14 PMID:14734533; IPI with CDC14 PMID:15282295; IPI with PRP43 PMID:16227579; 12 more
- TCP1: enables, IPI with ACT1 PMID:21701561; IPI with ACT1 PMID:9878052
- DCK1: enables, IPI with YNL234W PMID:37968396
- GET3: enables, IPI with GET4 PMID:11283351; IPI with GET2 PMID:11805837; IPI with GET1 PMID:11805837; IPI with GEF1 PMID:16260785; 27 more
- ERG27: enables, IPI with ERG28 (occurs in endoplasmic reticulum) PMID:12119386; IPI with ERG25 PMID:12119386; IPI with ERG7 PMID:16300994; IPI with ERG28 (occurs in endoplasmic reticulum) PMID:16300994; 4 more
- ACF2 (endo-1,3(4)-beta-glucanase): enables, IPI with RVS167 PMID:10688190; IPI with YSC84 PMID:11743162; IPI with RVS167 PMID:11743162; IPI with LSB3 PMID:11743162; 8 more
- RNA15: enables, IPI with PCF11 PMID:10688190; IPI with RNA14 PMID:11344258; IPI with PCF11 PMID:11344258; IPI with SUB1 PMID:11389848; 8 more
- PRE10: enables, IPI with SCL1 PMID:11081519; IPI with SCL1 PMID:11595789; IPI with PUP2 PMID:11595789; IPI with PRE5 PMID:11595789; 28 more
- TEN1: enables, IPI with STN1 PMID:11230140; IPI with STN1 PMID:16767082; IPI with STN1 PMID:17293872; IPI with STN1 PMID:18719252; 1 more
- SNF11: enables, IPI with SNF6 (occurs in SWI/SNF complex) PMID:16429126; IPI with SNF2 PMID:16429126; IPI with SNF6 (occurs in SWI/SNF complex) PMID:7623818; IPI with SNF2 PMID:7623818; 1 more
- BDF1: enables, IPI with TAF1 PMID:10783167; IPI with TAF6 PMID:10783167; IPI with TAF12 PMID:10783167; IPI with TAF7 PMID:10783167; 26 more
- SRP72 (signal recognition particle subunit SRP72): enables, IPI with SEC65 (occurs in signal recognition particle) PMID:10921896; IPI with SRP14 PMID:10921896; IPI with SEC65 (occurs in signal recognition particle) PMID:11069106; IPI with SEC65 (occurs in signal recognition particle) PMID:14681587; 7 more
- UBX2: enables, IPI with CDC48 PMID:15258615; IPI with CDC48 PMID:16179952; IPI with SSM4 PMID:16179952; IPI with UFD1 PMID:16179952; 20 more
- YLL032C: enables, IPI with YML119W PMID:10688190; IPI with YML119W PMID:16429126; IPI with YML119W PMID:37968396
- TIF6: enables, IPI with LSG1 PMID:11805826; IPI with NOG2 PMID:11805826; IPI with LSG1 PMID:16429126; IPI with NOG2 PMID:16429126; 15 more
- FIS1: enables, IPI with CAF4 PMID:17998537; IPI with MDV1 PMID:17998537; IPI with MDV1 PMID:18719252; IPI with SGT2 PMID:20850366
- NOP56: enables, IPI with NOP1 PMID:12215523; IPI with SNU13 PMID:12215523; IPI with NOP1 PMID:15670595; IPI with SNU13 PMID:15670595; 5 more
- SPN1: enables, IPI with SPT6 PMID:12242279; IPI with SPT6 PMID:16429126; IPI with RPB2 PMID:18467557; IPI with RPB3 PMID:20818391; 8 more
- ILV6: enables, IPI with SSA2 PMID:16429126; IPI with SSA2 PMID:37968396
- APS2 (Aps2p): enables, IPI with APL3 PMID:11805826; IPI with APL3 PMID:16429126; IPI with APL3 PMID:18719252; IPI with APL3 PMID:37968396
- SKI7: enables, IPI with UniProtKB:Q92900 PMID:12881429; IPI with SKI3 PMID:16043509; IPI with SKI8 PMID:16043509; IPI with CSL4 PMID:16429126; 6 more
- YPT32: enables, IPI with GDI1 PMID:11785952; IPI with YIP3 PMID:11785952; IPI with GDI1 PMID:11805837; IPI with YIP4 PMID:11943201; 4 more
- MLP2 (Mlp2p): enables, IPI with SPC110 PMID:16027220; IPI with SPC29 PMID:16027220; IPI with SPC42 PMID:16027220; IPI with MLP1 PMID:16027220; 1 more
- NST1: enables, IPI with UniProtKB:P36083 PMID:10688190; IPI with CAF40 PMID:10688190; IPI with CAF40 PMID:18467557; IPI with UniProtKB:P36083 PMID:18719252; 1 more
- NUP85: enables, IPI with NUP133 PMID:11564755; IPI with SEH1 PMID:11805837; IPI with NUP145 PMID:16429126; IPI with NUP100 PMID:17418788; 27 more
- CDC43: enables, IPI with RAM2 PMID:10688190; IPI with RAM2 PMID:16429126; IPI with RAM2 PMID:18719252; IPI with RAM2 PMID:37968396
- PSK2: enables, IPI with UGP1 PMID:20489023
- COA3: enables, IPI with MSS51 (occurs in mitochondrion) PMID:21068384; IPI with MSS51 (occurs in mitochondrion) PMID:24942160
- HTL1: enables, IPI with STH1 PMID:12417720; IPI with RSC8 PMID:12684875; IPI with RSC8 (occurs in RSC-type complex) PMID:12684875; IPI with RSC8 (occurs in RSC-type complex) PMID:14729968; 4 more
- SAS5 (Sas5p): enables, IPI with SAS4 PMID:11731480; IPI with SAS4 PMID:37968396
- KEL2: enables, IPI with KEL1 PMID:16429126; IPI with KEL1 PMID:18467557; IPI with KEL1 PMID:18719252; IPI with KEL1 PMID:31454312; 1 more
- PSY3: enables, IPI with CSM2 PMID:10688190; IPI with CSM2 PMID:18719252; IPI with CSM2 PMID:22749910
- NAB6: enables, IPI with PAP1 PMID:22575652; IPI with PAP1 PMID:37968396
- SEC65: enables, IPI with SRP21 (occurs in signal recognition particle) PMID:10921896; IPI with SRP72 (occurs in signal recognition particle) PMID:10921896; IPI with SRP14 (occurs in signal recognition particle) PMID:10921896; IPI with SRP72 (occurs in signal recognition particle) PMID:11069106; 10 more
- IVY1: enables, IPI with VPS33 PMID:12553664; IPI with YPT7 PMID:12553664
- TOP3: enables, IPI with SGS1 PMID:12200140; IPI with SGS1 PMID:15899853; IPI with RMI1 PMID:15899853; IPI with SGS1 PMID:20389284; 3 more
- DUG2: enables, IPI with DUG3 PMID:11283351; IPI with DUG3 PMID:16429126; IPI with DUG3 PMID:22277648; IPI with DUG3 PMID:37968396
- RAD4 (Rad4p): enables, IPI with RAD23 PMID:10688190; IPI with RAD23 PMID:16401726; IPI with RAD23 PMID:16429126; IPI with SNF6 PMID:17013386; 3 more
- RPS3: enables, IPI with YAR1 PMID:15611164; IPI with LTV1 PMID:16738661; IPI with RIO2 PMID:16738661; IPI with RIO2 PMID:37968396; 1 more
